Organism: Drosophila melanogaster
Source: FlyBase phenotype annotations (phenotypic class, or the anatomical structure affected)

Genes whose perturbation gives this phenotype (34):
- CtBP (C-terminal Binding Protein): CtBP<87De-10> (somatic clone - Minute background) PMID:20730908
- sbr (small bristles): sbr<19>; sbr<18>
- tfd: tfd<1>
- fry (furry): fry<02240> PMID:11526084
- pros (prospero): pros<17> PMID:10207134
- Forkoid (Forkoid): Forkoid<1>
- Brd (Bearded): Brd<mut123+GYmut> PMID:9428421
- br (broad): br<BRcore.TNT.Q1.Z1.hs> (heat sensitive) PMID:11959833
- ptc (patched): ptc<S2> (ectopic, somatic clone) PMID:14704176
- sc (scute): sc<41i>; sc<10-1> PMID:24190881; sc<12>; 1 more
- Abd-B (Abdominal B): Abd-B<iab7-SGA>
- PolG1 (DNA polymerase gamma subunit 1): PolG1<10> PMID:10581287; PolG1<unspecified> PMID:10471707
- Dfd (Deformed): Dfd<1> PMID:9691040; Dfd<1> (ectopic) PMID:9691040
- shams (shams): shams<Δ34> PMID:27129198
- noc (no ocelli): noc<4> PMID:9175495; noc<TE35B> PMID:9175495
- nmo (nemo): nmo<adk1> PMID:11231065; nmo<adk2> PMID:11231065
- ra (rase): ra<2>
- Rala (Ras-like protein A): Rala<EE1> PMID:17179082
- vvl (ventral veins lacking): vvl<H599> (somatic clone) PMID:12702660
- Trf2 (TATA box binding protein-related factor 2): Trf2<P1> (ectopic) PMID:17015475
- lfl (little fly-like): lfl<1>; lfl<2> PMID:4204880; lfl<2>; 1 more
- Act5C (Actin 5C): Act5C<EY11969> PMID:24190881
- cpw (canopy wing): cpw<1>
- TER94 (Transitional endoplasmic reticulum 94): TER94<k15502> (somatic clone) PMID:10564274
- da (daughterless): da<10> PMID:24190881
- qm (quemao): qm<57> PMID:9611212; qm<1> PMID:9611212
- Ero1L (Endoplasmic reticulum oxidoreductin-1-like): Ero1L<23T> PMID:18809725; Ero1L<335QRS> PMID:18809725
- foi (fear-of-intimacy): foi<B1-089> PMID:15464587
- Mlf (Myelodysplasia/myeloid leukemia factor): Mlf<Δ5-3> PMID:17121541; Mlf<ΔC1> PMID:17121541
- H (Hairless): H<1> PMID:11231065; H<6>
- neur (neuralized): neur<11> (somatic clone) PMID:12852858
- e(y)5 (enhancer of yellow 5): e(y)5<1> PMID:2558282; e(y)5<2> PMID:2558282; e(y)5<3> PMID:2558282
- omm (ommatoreductum): omm<1>
- sna (snail): sna<Sco> (dorsal) PMID:17246318

Further genes annotated to more specific terms (211):
Abl, ac, ago, alka, alpha-Man-Ia, aos, AP-2sigma, arm, Arpc1, arr, ASPP, ato, aux, bif, C15, Caf1-55, Cdc42, Chc, Chi, ci, ck, cni, cora, coro, cpb,
crb, crm, csw, ct, ctt, cutlet, CycE, Cyfip, cype, DCAF12, dco, DCTN1-p150, Debcl, Delta, dlg1, Dok, Dp, dpp, dsh, dwg, dx, E(rst)B50, E(spl)m8-HLH, E2f1, egg,
emc, ex, eya, Fas2, fs(1)M112, ft, fu, fw, fzr, Galphao, gbb, gig, Gp150, Gr22e, Gr22f, Gr32a, Gr33a, Gr39b, Gr59c, Gr5a, Gr64a, Gr8a, Gr98a, Gr9a, grim,
gustA, gustB, hbs, hep, hh, hid, HnRNP-K, hop, hpo, IKKepsilon, Ipk2, Ir25a, Ir51b, Ir56b, Ir67a, Ir76b, Ir7a, Ir7c, Ir7g, Ir94f, Itpr, Kap-alpha3, Kap3, kibra, klar,
kmr, l(1)2Ae, l(2)gd1, lab, lace, LanA, Lg, Lim1, lz, M6, Mad, Magi, mam, Mer, mir-278, mir-bft, msk, N, neb, nkd, Nos, numb, Obp49a, oc, Oce,
opa, Orc1, ot, OtopLa, P29, p53, pb, pbl, peb, pelo, phyl, Pi3K21B, pix, pnr, podK, por, Poxn, ppk28, prg, Pten, put, pvt, pyd, Rab11, Rab6,
Rac1, Raf, RASSF8, Rbf, rdx, reticulated, rg, rho, Rho1, rmp, Roa, rpr, rst, S, sav, Sb, sbb, SCAR, sd, sdk, sens, Ser, shf, sl, slf,
sn, sona, Spase12, spdo, srd, ss, sti, sv, Taf1, tant, tefu, Ten-a, Ten-m, thb, Tom, TrpA1, trpl, trx, Tsc1, ttk, twf, Two-b, Ubx, ush, Usp47,
vb, vn, vri, WASp, wds, wg, wi, wt, wuho, yata, Zw10

Phenotype: adult head bristle
Any chaeta (FBbt:00005177) that is part of some adult head (FBbt:00003007).
Identifier: FBbt:00004115
Synonyms: adult head chaeta
Parent terms: is a chaeta; is a adult head sensillum
Child terms with annotated genes: orbital bristle (16); supracervical bristle (3); vertical bristle (17); frontal bristle (2); postocellar bristle (31); postorbital bristle (6); ocellar bristle (33); interocellar bristle (12); vibrissal bristle (18); interommatidial bristle (128); maxillary palp bristle (3); labellar taste bristle (31); ventral occipital bristle (1)
